Organism: Drosophila melanogaster
Source: Alliance of Genome Resources disease annotations
Evidence codes: IEA electronic annotation

Associated genes (2):
- CG10383 (uncharacterized protein): implicated via orthology, IEA based on SERAC1 (Hsa), Serac1 (Mmu)
- CG5455 (uncharacterized protein): implicated via orthology, IEA based on SERAC1 (Hsa), Serac1 (Mmu)

Disease: 3-methylglutaconic aciduria with deafness, encephalopathy, and Leigh-like syndrome
A 3-methylglutaconic aciduria that has material basis in homozygous or compound heterozygous mutation in the SERAC1 gene on chromosome 6q25.3.
Identifier: DOID:0110001
Synonyms: 3-methylglutaconic aciduria type 6; 3-methylglutaconic aciduria type VI; MEGDEL; MEGDEL syndrome; MGCA6; SERAC1-RELATED DISORDER
Parent terms: is a autosomal recessive disease; is a 3-methylglutaconic aciduria; is a syndrome; is a Leigh disease; is a Deafness
